Gene class: Elevated expression in deep-layer intratelencephalic (brain cell type)
Species: Homo sapiens
Database: Human Protein Atlas

Genes (57):
- SMIM32 (small integral membrane protein 32): (cell type enhanced, 6.9 nCPM)
- UCMA (upper zone of growth plate and cartilage matrix associated): (cell type enriched, 1.6 nCPM)
- OR2T11 (olfactory receptor family 2 subfamily T member 11): (cell type enhanced, 2.1 nCPM)
- LYZL4 (lysozyme like 4): (cell type enhanced, 2.8 nCPM)
- SLC22A10 (solute carrier family 22 member 10 (gene/pseudogene)): (cell type enhanced, 197.5 nCPM)
- OC90 (otoconin 90): (cell type enhanced, 1.3 nCPM)
- KLK7 (kallikrein related peptidase 7): (cell type enhanced, 12.6 nCPM)
- DRD5 (dopamine receptor D5): (cell type enhanced, 6.9 nCPM)
- RORB (RAR related orphan receptor B): (group enriched, 317.9 nCPM)
- LHX2 (LIM homeobox 2): (group enriched, 54.0 nCPM)
- CBLN2 (cerebellin 2 precursor): (cell type enhanced, 310.4 nCPM)
- SLC22A9 (solute carrier family 22 member 9): (cell type enhanced, 19.2 nCPM)
- PROKR2 (prokineticin receptor 2): (cell type enhanced, 1.9 nCPM)
- MCHR2 (melanin concentrating hormone receptor 2): (cell type enhanced, 69.1 nCPM)
- SATB2 (SATB homeobox 2): (group enriched, 540.6 nCPM)
- OR14I1 (olfactory receptor family 14 subfamily I member 1): (cell type enhanced, 5.2 nCPM)
- TRIM54 (tripartite motif containing 54): (cell type enhanced, 25.0 nCPM)
- SMYD1 (SET and MYND domain containing 1): (cell type enriched, 10.2 nCPM)
- IL1RAPL2 (interleukin 1 receptor accessory protein like 2): (cell type enhanced, 594.7 nCPM)
- RHEBL1 (RHEB like 1): (cell type enhanced, 10.8 nCPM)
- RTN4RL2 (reticulon 4 receptor like 2): (cell type enhanced, 52.0 nCPM)
- LRRC53 (leucine rich repeat containing 53): (group enriched, 5.4 nCPM)
- CPNE4 (copine 4): (cell type enhanced, 1337.7 nCPM)
- RXFP2 (relaxin family peptide receptor 2): (cell type enhanced, 16.9 nCPM)
- RXFP1 (relaxin family peptide receptor 1): (group enriched, 310.1 nCPM)
- TMEM244 (transmembrane protein 244): (cell type enhanced, 23.2 nCPM)
- EPOP (elongin BC and polycomb repressive complex 2 associated protein): (cell type enhanced, 8.5 nCPM)
- PKD2L1 (polycystin 2 like 1, transient receptor potential cation channel): (cell type enhanced, 7.7 nCPM)
- HS3ST2 (heparan sulfate-glucosamine 3-sulfotransferase 2): (cell type enhanced, 225.6 nCPM)
- HTR3B (5-hydroxytryptamine receptor 3B): (cell type enhanced, 6.5 nCPM)
- NTNG2 (netrin G2): (cell type enhanced, 87.4 nCPM)
- SLC26A4 (solute carrier family 26 member 4): (cell type enhanced, 108.4 nCPM)
- SLC22A24 (solute carrier family 22 member 24): (cell type enhanced, 23.2 nCPM)
- POU6F2 (POU class 6 homeobox 2): (cell type enhanced, 421.4 nCPM)
- ABCC3 (ATP binding cassette subfamily C member 3): (group enriched, 12.3 nCPM)
- LCN15 (lipocalin 15): (cell type enhanced, 3.0 nCPM)
- ABCC12 (ATP binding cassette subfamily C member 12): (cell type enhanced, 7.9 nCPM)
- TRABD2A (TraB domain containing 2A): (cell type enhanced, 43.2 nCPM)
- ENSG00000286015: (cell type enhanced, 28.6 nCPM)
- NWD2 (NACHT and WD repeat domain containing 2): (cell type enhanced, 304.2 nCPM)
- CLEC19A (C-type lectin domain containing 19A): (cell type enhanced, 10.7 nCPM)
- CLPSL1 (colipase like 1): (group enriched, 3.5 nCPM)
- DNAJC5G (DnaJ heat shock protein family (Hsp40) member C5 gamma): (group enriched, 22.2 nCPM)
- CHST13 (carbohydrate sulfotransferase 13): (cell type enhanced, 1.2 nCPM)
- OLFML2B (olfactomedin like 2B): (group enriched, 10.1 nCPM)
- TFAP2D (transcription factor AP-2 delta): (cell type enhanced, 5.8 nCPM)
- KCNV1 (potassium voltage-gated channel modifier subfamily V member 1): (cell type enhanced, 42.7 nCPM)
- OTOGL (otogelin like): (cell type enhanced, 104.4 nCPM)
- NRAP (nebulin related anchoring protein): (cell type enhanced, 1.6 nCPM)
- OR2T10 (olfactory receptor family 2 subfamily T member 10): (cell type enhanced, 1.6 nCPM)
- STX1A (syntaxin 1A): (cell type enhanced, 114.1 nCPM)
- NPTX1 (neuronal pentraxin 1): (cell type enhanced, 202.0 nCPM)
- CCN4 (cellular communication network factor 4): (cell type enhanced, 40.7 nCPM)
- SLC30A3 (solute carrier family 30 member 3): (cell type enhanced, 49.4 nCPM)
- RHCG (Rh family C glycoprotein): (cell type enhanced, 12.0 nCPM)
- DCSTAMP (dendrocyte expressed seven transmembrane protein): (group enriched, 4.9 nCPM)
- TBR1 (T-box brain transcription factor 1): (cell type enhanced, 19.8 nCPM)
